Transcription factor: YY1 (YY1 transcription factor) (part 2 of 9)
Species: Homo sapiens
Database: UniBind robust binding sites
Method: ChIP-seq peaks with a well-placed motif match, within 1000 bases of a transcription start site; from most of the collection's experiments

Genes with a site, most supported first, continued:
MBIP, AL132857.1, KLHDC2, TMX1, NEK9, AL049780.2, DECR2, RHOT2, METTL22, CCP110, CD2BP2, ENSG00000260219, SLC7A6OS, PRMT7, ZC3H18, ENSG00000289151, PHF23, ZSWIM7, TTC19, PRPSAP2, PIGS, CDK5RAP3, CD300LB, LOC107985074, ATP5PD,
KCTD2, CBX3P2, SMCHD1, INO80C, ENSG00000267140, ENSG00000289891, BSG, ENSG00000267751, SGTA, CERS4, CDC37, MIR1181, EPS15L1, ENSG00000289330, ZNF826P, PROSER3, SAE1, RDH14, PUM2, TP53I3, SMPD4, MZT2B, SMPD4BP, MZT2A, AC074286.1,
CFLAR, CHGB, ENSG00000175170, UQCC1, ZMYND8, ZNFX1, ZFAS1, SNORD12C, ENSG00000274760, ENSG00000277830, LOC107985532, MIR301B, STT3B, ENSG00000288926, USP4, SRPRB, AC080128.2, CEP63, SNORD2, ABCA11P, RBPJ, FIP1L1, ENSG00000282278, CNOT6L, FAM241A,
MGST2, LINC02363, PRKAA1, ENSG00000288911, LMNB1, IK, NDUFA2, MIR3655, E2F3, ENSG00000289981, HCG11, ZSCAN31, DNPH1, PHF3, OSTM1, SERINC1, PKIB, ENSG00000279114, TMEM242, ENSG00000271040, ZNF736, LINC00174, LINC03011, CDK14, SLC25A13,
MKRN1, EXTL3, EXTL3-AS1, DCTN6, DCTN6-DT, BAG4, PCMTD1, ENSG00000228801, PLAG1, STAU2, DEPTOR, ENSG00000245330, CHRAC1, FOCAD, STOML2, IDNK, AUH, SLC35A2, NBDY, SPIN3, ARMCX5, ARMCX5-GPRASP2, KDM5D, KDM5D-DT, ENSG00000229388,
CCDC28B, ZSWIM5, UBE2Q1, SWT1, TRMT1L, LINC01036, EIF2D, MIA3, CDC42BPA, HNRNPU, ABI1, ZWINT, LOC124902546, NRBF2, AC010789.2, NPM3, TRIM8, FBXO3, LINC02722, SNHG1, CDCA5, ZFPL1, DRAP1, C11orf68, TMEM135,
ZCRB1, KMT2D, CSAD, ZNF740, RASSF3-AS1, CCT2, METTL25, CCDC59, FGD6, VPS29, RAD9B, ENSG00000278993, UNC119B, KDM2B, ENSG00000256742, TMEM272, ENSG00000285444, PCCA, ENSG00000274605, ENSG00000214900, GPHN, AL359232.1, RDH11, EMC7, PGBD4,
EIF3J, EIF3J-DT, TSPAN3, RPS17, ENSG00000278013, ENSG00000284803, CREBBP, USP7, RMI2, LOC105371083, CAMTA2, AC004771.3, ALDH3A2, NLE1, HOXB5, AC005901.1, MRPL58, SNHG16, AC015802.4, SLC14A2, PIAS2, KATNAL2, KEAP1, SPC24, ZNF506,
ENSG00000267581, ZNF738, DMWD, ETFB, AC008750.5, RPL28, ZNF582, ZNF582-DT, ZNF211, TTC7A, MCFD2, ACTR2, ENSG00000273763, RNU2-63P, LOC105374852, HAT1, WDR75, ENSG00000288866, COQ10B, ENSG00000229539, SNAP25, SNAP25-AS1, DTD1, SCAND1, AL035420.1,
PPDPF, AP001062.2, CFAP410, C21orf58, PCNT, YDJC, PPM1F, ENSG00000224086, RANGAP1, PPP6R2, UBE2E1, ZKSCAN7, RFT1, POLQ, ZXDC, EHHADH, MIR5588, TMEM128, ENSG00000289032, TAPT1, TAPT1-AS1, LIAS, RPL9, WDFY3, WDFY3-AS2,
GTF2IP12, ENSG00000291203, MARCHF6, MARCHF6-DT, TRIO, PURPL, ANXA2R, ANXA2R-AS1, SREK1, AC025442.1, AC093523.1, OCLN, AC009126.1, LMNB1-DT, ISOC1, SAR1B, CLINT1, TRIM41, BTN2A1, MAD2L1BP, DST, SLC35A1, PM20D2, PM20D2-AS1, UFL1,
ENSG00000233797, L3MBTL3, POLR1F, HIBADH, POLD2, CCM2, CCT6A, PSPH, KMT2E, ENSG00000239569, LINC-PINT, TBXAS1, PPP3CC, LSM1, ENSG00000253477, BOP1, HSF1, FAM88B, LERFS, SPTLC1, FAM120AOS, CTNNAL1, PBX3, UXT, UXT-AS1,
FAM120C, ENSG00000227486, ARMCX2, RPL39, LOC107985694, MMGT1, SLC9A6, MECP2, RPL22, KIF1B, AGTRAP, MFN2, AL096840.2, USP48, AUNIP, AL033528.2, TMEM222, UTP11, SMAP2, SCMH1, SCMH1-DT, AC093151.8, RNF11, JAK1, ENSG00000288804,
DNTTIP2, AMPD2, GNAT2, RNVU1-15, ANP32E, RNU2-17P, CGN, GATAD2B, LOC101928059, TSACC, CCT3, TADA1, DARS2, CENPL, MARK1, PARP1, TRIM11, AL139288.1, C1orf198, ENSG00000223393, TTC13, ARV1, BX323046.1, TFB2M, CNST,
USP6NL, USP6NL-AS1, SEPHS1, ENSG00000289585, CDNF, HSPA14, MSANTD7, MCU, PPP3CB, PPP3CB-AS1, FRA10AC1, TUBGCP2, BET1L, RIC8A, APBB1, ZNF214, NLRP14, RRAS2, TMEM216, SNORD25, SNORD27, SNORD26, POLD3, SRSF8, ZC3H12C,
MPZL3, SNORD14C, SNORD14D, CHD4, ENSG00000285238, MRPS35, ENSG00000256377, SINHCAF, FLJ13224, RPL7AP74, TUBA1B, ENSG00000258017, SCN8A, SMARCC2, AC073896.4, BBS10, ENSG00000245904, BTG1, UNG, ERP29, TMEM116, DDX54, RITA1, ENSG00000290033, CIT,
LINC02985, ZNF664, ENSG00000274874, SCARB1, LRCH1, INTS6-AS1, MDP1, ENSG00000260669, LRR1, AP5M1, EXOC5, SAMD15, EIF5, ENSG00000291313, TEDC1, INAFM2, HYPK, CCNB2, DIS3L, DIS3L-AS1, ENSG00000176700, ENSG00000291159, SELENOS, TARS3, NUDT16L1,
CPPED1, GGA2, CENPT, BANP, SMG6, SRR, CYB5D1, TVP23C, TVP23C-CDRT4, PCGF2, AC100793.2, HDAC5, TRIM37, LOC124904039, HEATR6, ENSG00000267416, ENSG00000237854, LOC124904048, ENSG00000291214, CCDC40, TBC1D16, ANKRD12, NDUFV2-AS1, ELAC1, ENSG00000267699,
LMNB2, FZR1, CLPP, AC011491.3, TMED1, C19orf38, AC007787.1, RFX1, AC022098.4, CRTC1, ZNF93, PDCD2L, TBCB, POLR2I, ZNF146, ZNF565, FBXO46, PLA2G4C, ENSG00000289136, RRM2, ENSG00000289065, UGP2, LINC02245, CEP68, EXOC6B,
EGR4, ENSG00000290085, GGCX, VAMP8, SNRNP200, CNNM4, ENSG00000237753, SLC20A1, CCDC150, ENSG00000282836, DNMT3B, RPN2, SNHG17, TOP1, B4GALT5, LSM14B, ENSG00000289236, TTC3, PIGP, DGCR8, MAPK1, OSBP2, PATZ1, ENSG00000213888, TOMM22,
ENSG00000228274, ADSL, ENSG00000284431, SNU13, C22orf46P, THRB, ENSG00000228791, CNOT10, CLASP2, GOLGA4, UQCC5, CGGBP1, CLDND1, CLDND1-AS1, AC108693.2, RNF7, ENSG00000285558, USP13, MCCC1, ZFYVE28, CFAP99, CC2D2A, LCORL, USP46, USP46-DT,
PAICS, HSD17B11, SNHG8, SNORA24, SMAD1, LRBA, RAPGEF2, CLCN3, SPATA4, LRP2BP, ANKRD37, FAM169A, ENSG00000271714, CETN3, CETN3-AS1, RIOK2, AC008883.3, REEP5, PRRC1, CDC42SE2, RNF145, AC134043.2, BOD1, AL139095.5, H2BC12,
H2AC12, AL021918.3, ENSG00000290051, PPP1R11, AL645941.1, HMGA1, ENSG00000288879, SNHG5, LYRM2, LIN28B-AS1, CRYBG1, AL356859.1, FBXO30, EPM2A-DT, GINM1, LSM5, HUS1, NIPSNAP2, ENSG00000239985, CCT6A3P, ENSG00000289177, GTF2IRD1P1, SBDS, EIF4H, RHBDD2,
TMEM243, ATXN7L1, DOCK4, ZNF277, ENSG00000004866, TNPO3, TPI1P2, CUL1, AC005229.4, ZNF282, ENSG00000214106, LOC254896, ENSG00000284956, EPHX2, ESCO2, RAB2A, ENSG00000251396, RIMS2, ENSG00000285982, GBA2, RGP1, LOC107984035, LINC01506, RMI1, FAM120A,
LOC645266, LOC102723324, STOM, MRPS2, PIERCE1, RABL6, CCDC183-AS1, MAN1B1, MAN1B1-DT, TUBB4B, RBBP7, SCML2, FUNDC1, ENSG00000288739, XIST, SATL1, ZNF711, MORC4, ZNF280C, SLC25A14, RPL10, PRDM2, KDM1A, PTP4A2, LOC128031832,
TMEM39B, AL445248.1, ADPRS, ZMYND12, PPCS, ENSG00000285728, YBX1, DYNLT4, ENSG00000290041, TOE1, MUTYH, CDKN2C, FAF1, EPS15-AS1, EPS15, SLC35D1, DEPDC1, DEPDC1-AS1, SH3GLB1, CLCA4-AS1, LMO4, PKN2, PKN2-AS1, TRIM33, BCAS2,
AL390066.1, TTF2, CD101-AS1, MCL1, ZNF687, ZNF687-AS1, INTS3, JTB, JTB-DT, PYGO2, ENSG00000271380, SLC50A1, DPM3, SYT11, PRCC, POGK, KDM5B, ATF3, FLVCR1, FLVCR1-DT, PHYH, NMT2, ZEB1-AS1, PARD3, ENSG00000226386,
DDX21, POFUT4, ENSG00000279689, NDST2, ENSG00000272916, DLG5, ENSG00000233871, RPP30, LCOR, MMS19, UBTD1, SLF2, AL138762.1, ARMH3, SHOC2, DENND10, EEF1AKMT2, ENSG00000258539, MTG1, SBF2, FAR1, TSG101, ENSG00000289499, PRDM11, AC116021.1,
PTPMT1, ENSG00000255139, OSBP, ZBTB3, SNORD28, PLAAT3, RTN3, DNAJC4, FKBP2, LOC114841035, RNASEH2C, SYT12, GRK2, PPP1CA, ATG16L2, ENSG00000285693, ARHGEF17, ENSG00000255136, TPBGL, BUD13, BUD13-DT, SIK3, AP000936.1, DPAGT1, ENSG00000289124,
FOXRED1, SRPRA, MIR141, MIR200C, U47924.1, YBX3, PLEKHA5, IRAG2, KRAS, ENSG00000271418, LARP4, DNAJC14, TMEM198B, MYL6, MYL6B-AS1, METTL1, EEF1AKMT3, ENSG00000257921, KRR1, ENSG00000258048, PAWR, USP44, TMPO, TMPO-AS1, ENSG00000257994,
ISCU, WSB2, P2RX4, CDK2AP1, ZDHHC20, TSC22D1, AL138963.4, SPRY2, CLYBL, AL157762.1, METTL17, ARHGAP5, ENSG00000258655, SNX6, ERO1A, MAX, CALM1, CCDC88C-DT, ENSG00000258446, EVL, CRIP1, MTMR10, INO80, CDAN1, SERINC4,
DUT, DUT-AS1, GALK2, CLN6, MPI, COX5A, MAN2C1, ENSG00000260274, UBE2Q2, ZNF592, IQGAP1, CRTC3, NR2F2, CRAMP1, NME3, PDPK1, LOC101929566, MIR193BHG, NTAN1, KNOP1, IQCK, PRRT2, ENSG00000280893, VKORC1, ENSG00000255439,
VPS35, ORC6, SIAH1, TK2, CKLF, CKLF-CMTM1, NAE1, DUS2, DDX28, CHTF8, DERPC, UTP4, CTRB1, KLHL36, GSE1, GINS2, SGSM2, HASPIN, RNF167, SLC25A11, NEURL4, MYH10, B9D1, MAPK7, ATAD5,
AC138207.4, NF1, MIR4733HG, MIR4733, RFFL, AC243571.2, DDX52, MLLT6, LOC100287808, PSMB3, RARA, ENSG00000287644, ODAD4, C17orf113, STAT5B, AC099811.5, MLX, ETV4, DUSP3, G6PC3, XYLT2, TOB1, TOB1-AS1, PPM1D, ACOX1,
TEN1, TEN1-CDK3, EIF4A3, ENSG00000279259, CHMP6, ACTG1, ENSG00000289182, USP14, PPP4R1, ENSG00000263627, VAPA, PSMG2, TAF4B, RPL17-C18orf32, RPL17, SNORD58B, ADNP2, BTBD2, DOT1L, NFIC, DAPK3, CATSPERD, LONP1, TRAPPC5, ELAVL1,
ENSG00000289255, FBXL12, BRD4, LOC124904643, FAM32A, C19orf44, CALR3, DDA1, ZNF730, AC074135.1, RPSA2, LSM14A, USF2, DPF1, SMG9, ZNF225-AS1, SIX5, ARHGAP35, PPP1R15A, LIN7B, ATF5, NR1H2, ZNF766, ZNF587B, ZSCAN18,
FLJ33534, CIMIP5, E2F6, LINC01376, MIR4757, CAD, FEZ2, LRPPRC, ENSG00000288707, PPM1B, ENSG00000273106, ENSG00000285542, FOXN2, BCL11A, FAM161A, ENSG00000289247, COMMD1, EHBP1, MDH1, ENSG00000289943, ENSG00000288858, RNF181, CNNM3, ENSG00000289135, MAP4K4,
MTLN, TMEM87B, AC093675.1, INSIG2, TMEM185B, POLR2D, TANK, FAM117B, CUL3, AGFG1, MIR5703, EIF4E2, TIGD1, MIR5001, SCLY, PTPRA, ITPA, ENSG00000289494, DNAAF9, SLC23A2, TMX4, ENSG00000229766, XKR7, EIF2S2, NORAD,
L3MBTL1, SLC9A8, LINC01524, RAE1, NELFCD, ENSG00000285091, YTHDF1, EEF1A2, SLC2A4RG, UCKL1, USP25, SCAF4, HMGN1, PFKL, ENSG00000260924, ENSG00000289481, AP000553.3, SDF2L1, GRK3, GRK3-AS1, HPS4, SRRD, TFIP11, TFIP11-DT, ZNRF3,
GAS2L1, EIF4ENIF1, CBY1, FAM227A, CBX6, LOC124905134, TTC38, BRD1, SBF1, JAGN1, FANCD2, ENSG00000291078, BRK1, NKIRAS1, UBP1, MLH1, EPM2AIP1, LRRFIP2, ENSG00000290046, ACVR2B, ACVR2B-AS1, PTPN23, PTPN23-DT, ZNF589, ABHD14B,
ABHD14A-ACY1, ABHD14A, POC1A, TWF2-DT, TWF2, NT5DC2, LRIG1, ZNF654, TBC1D23, AC129803.1, SENP7, ENSG00000243276, GSK3B-DT, SEC61A1, RASA2, TRPC1, AC072028.1, MBNL1, DVL3, MB21D2, NAA50P2, PCGF3-AS1, TACC3, TMEM129, MXD4,
FAM193A, PGM2, N4BP2, ENSG00000205794, SGCB, RUFY3, MTHFD2L, AC093677.2, PKD2, AC131944.1, ENSG00000289034, OSTC, HMGB2, ENSG00000288728, CCT5, ATPSCKMT, PLPP1, CENPH, ENSG00000280187, CDK7, PJA2, HSD17B4, SNX24, RAPGEF6, SEPTIN8,
SHROOM1, PURA, SRA1, LINC01844, UBLCP1, ENSG00000288764, TRIM52, ENSG00000248275, WRNIP1, GFOD1, JARID2-AS1, KIF13A, LINC02980, ZSCAN9, GNL1, PRR3, CLIC1, MSH5, MSH5-SAPCD1, EHMT2, C2, HLA-DMB, MIR219A1, RING1, ENSG00000288751,
BLTP3A, TAF11, GLO1, UBR2, BEND6, UBE2J1, ENSG00000290011, FOXO3, AIG1, ARID1B, TCP1, MRPL18, RNASET2, LINC03014, LINC03015, COX19, FOXK1, ACTB, MINDY4, VPS41, DBNL, ENSG00000288746, BCL7B, RFC2, ENSG00000105793,
ENSG00000280440, CYP51A1, CYP51A1-AS1, BET1, ATP5MF, ATP5MF-PTCD1, GIGYF1, ST7-OT4, ENSG00000275359, ENSG00000277583, ASB15-AS1, GRM8, KDM7A, KDM7A-DT, PRKAG2, ZDHHC2, VPS37A, CNOT7, FHIP2B, SLC25A37, CHCHD7, VCPIP1, C8orf44-SGK3, EXT1, SHARPIN,
MAF1, ARHGAP39, KDM4C, DENND4C, RECK, ALDH1B1, ENSG00000229273, GLIDR, GNAQ, LINC02872, PHF2, ERCC6L2-AS1, ERCC6L2, TMEM245, ECPAS, PHF19, ZNF79, SET, SURF1, SURF2, BRD3, PPP1R26, QSOX2, TPRN, ENSG00000169093,
WWC3, SMS, ZNF182, SPACA5, CLCN5, USP51, HDAC8, ENSG00000285547, ENSG00000278039, FCF1P4, KLHL13, WDR44, PGRMC1, SLC25A5, SLC25A5-AS1, ENSG00000228089, MAP7D3, MTMR1, IRAK1, MIR718, RCC2, ENSG00000290096, OTUD3, DDOST, HNRNPR,
PAFAH2, TMEM35B, ENSG00000284773, ZMYM1, MANEAL, SLC2A1, SLC2A1-DT, ATP6V0B, ENSG00000285649, TMEM69, AGBL4, TUT4, RAVER2, DNAI4, ENSG00000289394, GNG12-AS1, LRRIQ3, FPGT, FPGT-TNNI3K, C1orf52, ABCD3, AC118469.2, RNPC3, RNPC3-DT, SLC25A24,
ENSG00000280186, SLC27A3, HAX1, FDPS, RUSC1, RUSC1-AS1, AL592295.4, AL592295.5, EDEM3, IVNS1ABP, AL136987.1, C1orf53, TMEM9, AC103925.1, UBE2T, RASSF5, SLC30A1, LBR, CCSAP, NUP133, ENSG00000223635, ABCB10, NTPCR, KIF26B, LARP4B,
ENSG00000278982, UPF2, DHTKD1, MLLT10, AL358780.1, WAC, MTPAP, ZEB1, LOC124906892, CUL2, CCDC6, RUFY2, PPA1, P4HA1, TSPAN14, TBC1D12, RRP12, PGAM1, SLC25A28, ENSG00000260475, FBXW4, GSTO2, ITPRIP, BBIP1, TCF7L2,
ENSG00000233547, INPP5A, ECHS1, SIRT3, PSMD13, CARS1, AC108448.3, ZNF195, COPB1, HSD17B12, LARGE2, AMBRA1, TMEM223, MIR6514, RPS6KA4, AP000769.6, CCDC85B, YIF1A, CORO1B, TMEM134, IGHMBP2, MRPL21, CCND1, GDPD5, UVRAG,
CEP295, TMEM123, TMEM123-DT, AASDHPPT, KBTBD3, FDX1, KMT2A, SORL1, SORL1-AS1, EMP1, LDHB, ENSG00000285854, KLHL42, MANSC4, YAF2, TWF1, ENSG00000272822, ARF3, LMBR1L, BCDIN3D, PRR13, ENSG00000257379, CD63, NEMP1, LLPH,
LLPH-DT, CAND1, DYRK2, SAXO6, YEATS4, CHPT1, MVK, MMAB, ARPC3, ATXN2, ATXN2-AS, RNF34, TMED2, GTF2H3, EIF2B1, FBRSL1, CRYL1, PROSER1, NHLRC3, SUGT1P3, TRIM13, MIR3613, UCHL3, ENSG00000261553, ENSG00000289878,
STK24, ENSG00000224418, TTC5, AL356019.1, BCL2L2, BAZ1A, MAP4K5, ATL1, STYX, CNIH1, DAAM1, VTI1B, ZFP36L1, ENSG00000252839, ENSG00000258376, TMED8, GTF2A1, GTF2A1-AS1, TRMT61A, ENSG00000260285, TJP1, AC022613.2, ENSG00000259720, KLF13, LPCAT4,
BUB1B, IVD, CHST14, LOC105370791, JMJD7-PLA2G4B, JMJD7, AC020659.2, AC051619.6, MYO5A, RFX7, ENSG00000260657, FEM1B, ANP32A, PTPN9, IREB2, TLNRD1, LOC128071545, POLG, POLG-DT, POLGARF, VPS33B, VPS33B-DT, AC068831.6, ENSG00000284946, STUB1,
STUB1-DT, FBXL16, CIAO3, ENSG00000289222, ZNF500, ENSG00000238045, DCTPP1, CYLD, CYLD-AS1, MIR3181, FBXL9P, TMEM208, THAP11, PDF, CYB5B, LINC01572, GABARAPL2, ATMIN, ENSG00000260213, C16orf46, ENSG00000245059, MPHOSPH6, ENSG00000261029, CDT1, VPS9D1-AS1,
VPS9D1, ZNF276, DRC4, GEMIN4, DBIL5P, RILP, DNAH2, PER1, PIGW, MYO19, GSDMA, THRA, MSL1, NBR2, UBTF, AMZ2, LOC400622, FAAP100, FASN, FOXK2, FN3KRP, ENSG00000263063, CTIF, C18orf32, AC100778.3,
MIR1539, CNDP2, ZNF236-DT, TXNL4A, CDC34, MKNK2, TLE5, HMG20B, MRPL54, RPL36, YIPF2, TIMM29, DOCK6, NACC1, PRKACA, ADGRE3, ZNF333, MRPL34, PGLS, PGLS-DT, ENSG00000288837, ZNF431, ZNF91, WDR62, THAP8,
EID2B, AC011500.3, EID2, PSMC4, RAB4B, ENSG00000171570, PHLDB3, ETHE1, AC006213.2, ENSG00000267191, PVR, EML2, SLC1A5, PRR12, TMEM277P, ZNF444, ZNF547, TRAPPC2B, ENSG00000268133, ZNF552, ZNF497, ENSG00000252211, ENSG00000268230, ENSG00000269054, TRIB2,
AC009486.2, BABAM2, RBKS, TTC27, NDUFAF7, CEBPZ, MSH2, LOC105374593, PSME4, XPO1, NAGK, AC007881.3, TSN, ENSG00000224043, SPOPL, ENSG00000228043, ZEB2, ZEB2-AS1, ENSG00000213160, NFE2L2, AC093639.2, DNAH7, CASP10, STRADB, TRAK2,
ABI2, AC080075.1, RPL37A, RPL37A-DT, PSMD1, DGKD, COPS8, COPS8-DT, ILKAP, PCED1A, VPS16, RRBP1, GGT7, SNHG11, SACK1D, ACOT8, ZSWIM3, GNAS, LOC105372705, PSMA7, SS18L1, TPD52L2, ENSG00000268858, ENSG00000290226, ZNF512B,
PCMTD2, HLCS, PSMG1, PRDM15, NDUFV3, TRAPPC10, PTTG1IP, ENSG00000289009, MCM3AP-AS1, SLC2A11, AP000350.5, SMTN, AL096701.4, YWHAH, KCTD17, MICALL1, TRMU, CELSR1, ENSG00000288754, ENSG00000280312, DENND6B, ARL8B, ENSG00000227110, THUMPD3, AC026191.1,
THUMPD3-AS1, CRELD1, ENSG00000272410, ENSG00000289763, RPL15, ABHD5, SMARCC1, CCDC51, TMA7, ATXN7, CBLB, ENSG00000288848, CD86, ATP2C1, MSL2, NCK1, NCK1-DT, MED12L, MBNL1-AS1, XXYLT1, AC079140.6, ZNF141, NSG1, PPP2R2C, MRFAP1L2,
LINC02482, TADA2B, CFAP184, ENSG00000245468, ACOX3, TRMT44, QDPR, SEPSECS, PI4K2B, ENSG00000281501, PPAT, G3BP2, FAM47E, FAM47E-STBD1, ADH5, LOC100507053, GAR1, GAR1-DT, ENSG00000145391, AC112236.2, NAF1, TMEM192, CEP72, ENSG00000249650, PDZD2,
DNAJC21, NIPBL, NIPBL-DT, RIMOC1, AC008875.3, PARP8, HEXB, NSA2, GFM2, TBCA, ARRDC3-AS1, NREP, SLC22A4, IRF1, HNRNPA0, ANKHD1, ANKHD1-DT, ANKHD1-EIF4EBP3, TMCO6, PCDHB7, NDFIP1, CNOT8, FAXDC2, CYFIP2, ENSG00000253653,
LOC105377730, RAB24, PRELID1, LINC01011, LYRM4-AS1, H2BC6, ENSG00000225173, NFKBIL1, ATP6V1G2, ATP6V1G2-DDX39B, LY6G5C, NEU1, TOMM6, PHIP, AL356776.2, DOP1A, SNORD50B, LIN28B, SOBP, SNX3, ENSG00000286562, FIG4, AK9, AMD1, TUBE1,
FAM229B, MARCKS, NT5DC1, LOC124901385, TSPYL4, HINT3, MAP7, MAP7-AS1, PLAGL1, SHPRH, PPIL4, RSPH3, TAGAP-AS1, ENSG00000225981, INTS1, TNRC18, DAGLB, KDELR2, INTS15, ANKMY2, ZNRF2, ENSG00000237004, NT5C3A, BBS9, ENSG00000228015,
ZMIZ2, ZNF680, ZNF273, LINC03006, ENSG00000291153, PMS2P4, GTF2IRD2B, POR, MIR4651, ELAPOR2, VPS50, PON2, ARPC1A, ENSG00000284292, LOC105375421, ZNF394, ZKSCAN5, PUS7, ST7-AS1, ENSG00000273596, ENSG00000288635, LUC7L2, AC083880.1, HIPK2, TPK1,
CDK5, SLC4A2, DLC1, TNFRSF10A, TNFRSF10A-DT, DOCK5, LEPROTL1, ENSG00000289334, ADAM9, CEBPD, E2F5, ENSG00000260493, AC011773.1, LAPTM4B, PABPC1, UTP23, TSNARE1, AC134682.1, RPL8, RCL1, UNC13B, ENSG00000180071, ENSG00000204860, ENSG00000278077, ENSG00000288225,
NAA35, SPIN1, LOC124902204, PGAP4, GNG10, SHOC1, ZNF618, CIZ1, CERCAM, ENSG00000288956, FNBP1, PRRC2B, TTF1, GTF3C5, LOC105376306, ENSG00000272679, ENSG00000273066, NRARP, PPP2R3B, AL732314.6, ENSG00000169084, ZBED1, PIGA, ENSG00000223714, TIMP1,
ZXDA, BEX2, LL0XNC01-250H12.3, ZNF75D, ZNF449, TREX2, HAUS7, AC245140.2, EIF1AY, TTTY10, ENSG00000272438, NADK, WRAP73, PLEKHG5, NOL9, TAS1R1, KLHL21, PGD, EFHD2, LOC124903852, CAPZB, CDC42, ENSG00000285752, TMEM50A, FAM76A,
AL020997.5, KHDRBS1, EIF3I, TMEM234, C1orf216, INPP5B, MACF1, FOXJ3, P3H1, C1orf50, ENSG00000283580, ATPAF1, COA7, LRP8, ENSG00000225675, PRKAA2, LEPR, RWDD3, RWDD3-DT, AL359258.2, LAMTOR5-AS1, NUDT17, LOC107985203, C1orf56, RIIAD1,
VANGL2, ALDH9A1, ENSG00000215838, TMCO1, SLC19A2, Z99572.1, Z97198.1, ENSG00000231378, RALGPS2, ENSG00000273062, STX6, COLGALT2, TPR, ODR4, NEK7, RNPEP, PIK3C2B, MAPKAPK2, SMYD2, TP53BP2, ENSG00000288999, C1orf35, RAB4A, RAB4A-AS1, SPRTN,
EXOC8, AL160408.2, IRF2BP2, LGALS8, LGALS8-AS1, MTR, HACD1, SKIDA1, GPR158, SVIL-AS1, LOC105376473, CCNY, ENSG00000271335, JMJD1C, MACROH2A2, AP3M1, BMPR1A, AC067750.1, IFIT5, ENSG00000234026, ENTPD1-AS1, PYROXD2, LZTS2, ENSG00000272933, PDZD8,
DOCK1, BRSK2, PHLDA2, MRPL17, TMEM41B, METTL15, TP53I11, TUT1, ENSG00000255508, B3GAT3, UQCC3, LBHD1, MACROD1, AP005273.1, CDC42EP2, CFL1, MUS81, KLC2, LOC124902694, FAM86C2P, FAM86C1P, ENSG00000291186, FCHSD2, ENSG00000255507, ZPR1,
PAFAH1B2, ENSG00000254678, RNF214, DDX25, APLP2, RAD52, TIGAR, VAMP1, USP5, APOLD1, MIR614, H2AJ, EPS8, PPFIBP1, ETFBKMT, SLC38A4-AS1, PFKM, DIP2B, SLC11A2, ACVR1B, PCBP2, TARBP2, AC023509.3, CD63-AS1, ENSG00000144785,
CNPY2, MARCHF9, RAP1B, SLC35E3, ENSG00000139323, POC1B-GALNT4, SOCS2, TESC, ENSG00000258285, SPPL3, ENSG00000286493, BCL7A, BRI3BP, EPSTI1, TSC22D1-AS1, TDRD3, CDC16, NDRG2, TRAJ34, TRAJ33, NRL, RALGAPA1, MIA2, MIA2-AS1, DMAC2L,
CCDC175, DNAL1, FOS, TGFB3, LINC02288, ENSG00000258982, MIR4710, MTA1, MTA1-DT, MKRN3, MEIS2, EIF2AK4, VPS39, ENSG00000261002, MFAP1, SHC4, EID1, GABPB1, ENSG00000244879, GABPB1-IT1, ATOSA, ENSG00000287500, TPM1, RAB8B, PDCD7,
HACD3, AAGAB, IQCH, ENSG00000260007, TLE3, NEO1, FBXO22, UBE2Q2P1, LINC00933, WDR73, PDE8A, IGF1R, MSRB1, NDUFB10, RPS2, ENSG00000255198, ENSG00000255513, SNORA78, IFT38, PAM16, USP7-AS1, TXNDC11, MRTFB, NDE1, SYT17,
METTL9, RRN3P1, ARHGAP17, ATXN2L, GDPD3, TBC1D10B, FBRS, ORAI3, ENSG00000261487, ZNF843, PHKB, ITFG1, TENT4B, RBL2, OGFOD1, NUDT21, CBFB, NFAT5, MIR1538, CMIP, MBTPS1, ENSG00000260018, CENPBD1P, AFG3L1P, TSR1,
ENSG00000289388, MED31, C17orf100, DLG4, TP53, ENSG00000280046, RPL26, ENSG00000263809, ENSG00000288750, NDEL1, ZNF287, AC107982.2, NEK8, TAOK1, AC068025.1, MIR4523, CPD, MYO1D, MYO1D-DT, ENSG00000267321, ACACA, TADA2A, EIF1, ENSG00000291209, IGF2BP1,
AC091133.3, ENSG00000251550, RNU6-826P, BCAS3, CEP95, AC005332.4, ENSG00000290793, NAT9, SLC38A12, GALK1, SEC14L1, SNHG20, SEPTIN9, SOCS3, SOCS3-DT, ENGASE, AC116025.2, SLC26A11, SGSH, AC139149.1, HGS, ARL16, P4HB, TGIF1, ADGRA3P1,
SPIRE1, ROCK1, SETBP1-DT, SETBP1, SMAD2, PHLPP1, PTGR3, ZNF236, CBARP, ENSG00000267778, YJU2, ENSG00000280247, PTPRS, MICOS13, HSD11B1L, RFX2, EVI5L, ZNF426, ZNF426-DT, WDR83OS, ENSG00000269590, YJU2B, RAB8A, MAST3, FKBP8,
DMKN, ARHGAP33, ZNF875, ZFP30, TSLIG3C, PLD3, C19orf47, PRX, BLVRB, SPTBN4, IGFL4, AC008622.2, NPAS1, NAPA, ZNF114, ENSG00000268186, IL4I1, NUP62, ZNF581, TRIM28, EIPR1, RNASEH1, RNASEH1-DT, ENSG00000286905, ASAP2,
SLC66A3, ROCK2, ENSG00000232963, HNRNPLL, MTA3, EPCAM, FBXO11, SPTBN1, RPS27A, CLHC1, CFAP36, AHSA2P, LGALSL, ENSG00000223935, PCBP1, TIMCC, AC022201.2, LBX2, LBX2-AS1, GCFC2, AC005034.6, LIMS1, GCC2-AS1, BCL2L11, CCNT2,
ARL6IP6, PRPF40A, ENSG00000224467, STK39, SP5, CYBRD1, SLC25A12, ITGA6, AC078883.2, AC079305.1, ENSG00000237298, KLF7, IKZF2, AC079610.1, SPAG16, ENSG00000196096, ATIC, EFHD1, NOP56, MIR1292, MAVS, ZNF133, NXT1, SNTA1, PXMP4,
XPOTP1, AHCY, SRC, PIGT, LAMA5, GMEB2, MHENCR, RWDD2B, BRWD1, ENSG00000255568, HIRA, SNAP29, PI4KA, ZNF70, MIF, XBP1, Z93930.2, AP1B1, ENSG00000290778, NF2, TRIOBP, PMM1, RTL6, PHF21B, NHIP,
PLXNB2, ENSG00000289947, LMCD1, SETD5, BRPF1, CAND2, IQSEC1, NUP210, EAF1, METTL6, FBXL2, LOC124909362, GOLGA4-AS1, EXOSC7, ZDHHC3, LIMD1, KIF9, CDC25A, SHISA5, APEH, MON1A, ARL6IP5, FOXP1, EIF4E3, WDR5B-DT,
SNX4, FAM86JP, LINC02614, AC092903.2, TPRA1, CNBP, LOC105374101, FAM86HP, SLC35G2, RNF13, MFSD1, AC080013.5, SKIL, VPS8, TFRC, NCBP2, NCBP2AS2, NSD2, FAM86KP, CRACD, ENSG00000233860, SEC31A, THAP9, THAP9-AS1, HERC3,
H2AZ1, ENSG00000245322, AC098798.1, METTL14-DT, HSPA4L, SH3D19, TMEM131L, EXOC3, ENSG00000221990, ENSG00000271119, ENSG00000291055, ENSG00000289056, ITGA2, ITGA2-AS1, AC008914.1, ENSG00000288936, ZSWIM6, PIK3R1, LYSMD3, MAN2A1, STARD4-AS1, DCP2, TRIM36, DTWD2, C5orf63,
ENSG00000279446, C5orf15, DDX46, PAIP2, DNAJC18, UBE2D2, ENSG00000288892, SPRY4, LARS1, LARP1, CLTB, PHYKPL, MAPK9, MAPK9-DT, PSMG4, RPP40, FAM8A1, ENSG00000286885, NHLRC1, LNC-LBCS, H1-2, H2BC17, H2AC17, UBD, ABCF1,
ENSG00000290047, C6orf136, HCG20, VARS2, HSPA1A, HSPA1L, ENSG00000225914, MOCS1, TUBBP9, SRF, LRRC73, SCIRT, CD109, CD109-AS1, LINC02542, POU3F2, ENSG00000228624, RSPH4A, FAM184A, SGK1, HYMAI, AL138916.1, FBXO5, AL080276.2, GPER1,
MICALL2, PSMG3, PSMG3-AS1, IQCE, FAM220A, SMIM10L3, ZNF12, ENSG00000290835, HYCC1, JAZF1, ENSG00000234336, ENSG00000225264, DPY19L2P3, LANCL2, CCT6P1, CCT6A2P, GTF2IRD1, HSPB1, GATAD1, TMBIM7P, LRCH4, FBXO24, TES, ENSG00000279086, CTTNBP2,
POT1, ENSG00000224897, LINC00513, ZNF775, LOC728743, NUB1, ESYT2, GS1-24F4.2, XKR5, LONRF1, EGR3, DPYSL2, PPP2CB, TM2D2, CSPP1, COPS5, LACTB2, XKR9, ENSG00000285579, RMDN1, PIP4P2, PLEKHF2, NACA4P, OXR1, ENSG00000253582,
ATAD2, NDUFB9, TATDN1, ZNF572, SQLE, SQLE-DT, NRBP2, DGAT1, SLC52A2, FBXL6, TONSL, MIR6850, COMMD5, RPL7AP47, AL591222.1, CHMP5, BAG1, SUGT1P1, PTENP1, PTENP1-AS, UBE2R2, UBE2R2-AS1, DCTN3, ZBTB5, TOMM5,
ENSG00000256966, EXOSC3, PRXL2C, AL590705.1, ENSG00000254483, SUGT1P4-STRA6LP, TSTD2, NCBP1, ANP32B, ERP44, INVS, KLF4, NAIF1, SLC25A25, DNM1, LOC124900275, GTF3C4, DDX31, MED22, RPL7A, BRD3OS, WDR5, PNPLA4, SCML1, MBTPS2,
BCOR, OTUD5, SYP, SMC1A, RIBC1, UBQLN2, IL2RG, ENSG00000285171, ZMYM3, RPS4X, NAP1L2, TENT5D, CHMP1B2P, BEX1, HPRT1, LINC00629, CD99L2, PRKCZ, PRKCZ-DT, FAAP20, AL590822.1, ICMT, ICMT-DT, CAMTA1, CTNNBIP1,
VPS13D, ID3, RHCE, MACO1, SERINC2, ZBTB8A, AC114489.1, AGO4, DNALI1, ENSG00000237749, AKIRIN1, EIF2B3, ENSG00000291138, TTC39A, NFIA, ATG4C, SRSF11, BCL10, ENSG00000223653, LOC105378831, LRRC8B, AL596214.1, BCAR3, AL049796.1, CNN3,
EXTL2, AC104506.1, GNAI3, ENSG00000290117, AHCYL1, LAMTOR5, ATP1A1, MAN1A2, ACP6, H2BC21, OTUD7B, CERS2, MLLT11, SLC39A1, AL162591.2, CKS1B, LMNA, SMG5, TMEM79, NES, AIM2, ITLN2, ATF6, ATF6-DT, UHMK1,
ENSG00000224358, UCK2, PRDX6-AS1, TOR3A, GLUL, RGS1, CAMSAP2, KLHL12, ELK4, ENSG00000226945, C1orf74, GNG4, EXO1, ENSG00000288723, SCCPDH, PGBD2, IL15RA, ECHDC3, PRTFDC1, ENSG00000285859, AL512598.1, THNSL1, AL160291.1, BAMBI, ENSG00000289412,
CREM, ENSG00000290535, SEPTIN7P9, MARCHF8, RHOBTB1, DDX50, SGPL1, ENSG00000289738, DNAJB12, TMEM254, ENSG00000230091, LINC00858, LIPA, TCTN3, CWF19L1, LDB1, ARL3, SFXN2, SLK, XPNPEP1, MXI1, SMNDC1, PDCD4, ENSG00000203497, CASP7,
BAG3, NSMCE4A, ENSG00000223528, ENSG00000285615, ENSG00000229093, ARFIP2, TIMM10B, ENSG00000283977, SWAP70, PSMA1, ENSG00000256206, CYP2R1, NUCB2, NAV2, MAPK8IP1, DGKZ, PTPRJ, CTNND1, MS4A6E, FADS1, MTA2, HNRNPUL2, HNRNPUL2-BSCL2, TMEM179B, AP001160.3,
ATL3, STIP1, ENSG00000289486, ATG2A, ZNHIT2, AP003068.3, ENSG00000290057, NEAT1, SART1, AP001107.3, BRMS1, RBM14, RBM14-RBM4, POLD4, AP003419.2, C11orf24, LOC105369363, LRP5, LTO1, FADD, LAMTOR1, INPPL1, RELT, RAB6A, AP002770.1,
ACER3, CREBZF, CWC15, KDM4D, MSANTD4, USP28, SIDT2, PCSK7, NLRX1, SPA17, SIAE, DCPS, TIRAP-AS1, SNX19, TULP3, MLF2, CDCA3, TPI1, ATN1, C12orf57, RNU7-1, U47924.2, FAM86FP, AC092745.5, GABARAPL1,
GPR19, STRAP, BMAL2, SCAF11, ENSG00000289046, SLC38A2, TUBA1A, NCKAP5L, BCDIN3D-AS1, CALCOCO1, GTSF1, BLOC1S1, ENSG00000258311, MYL6B, TSPAN31, MON2, PPM1H, ENSG00000289173, MDM2, ENSG00000257818, RAB21, PHLDA1, NAP1L1, NUDT4, SCYL2,
GNPTAB, NT5DC3, ENSG00000257327, UQCC6, TXNRD1, PTPN11, MAP1LC3B2, KSR2, MLEC, HNF1A, PSMD9, ENSG00000256950, AC069503.4, ENSG00000247373, ENSG00000278973, ENSG00000280444, ANKLE2, RNF6, AL138966.2, PAN3, ENSG00000261485, SUPT20H, COG3, ZC3H13, CPB2-AS1,
WDFY2, VPS36, LINC00561, SLAIN1, MIR3665, SLITRK5, MIR4500HG, GGACT, ERCC5, AL139384.2, CUL4A, OSGEP, APEX1, PNP, SUPT16H, LOC107984643, ABHD4, AC243965.2, TINF2, ENSG00000289979, KHNYN, CBLN3, PRKD1, ENSG00000287142, SLC25A21,
SLC25A21-AS1, RN7SL3, SOS2, L2HGDH, RTRAF, GMFB, CGRRF1, MAPK1IP1L, WDR89, LOC105370532, ESR2, ENSG00000289626, ACTN1, MLH3, ENSG00000259687, GPATCH2L, AC016526.4, SPTLC2, TTC8, BEGAIN, CDC42BPB, ENSG00000289207, ADSS1, BLOC1S6, ENSG00000260170,
COPS2, ENSG00000259467, TMOD3, PIGB, PIGBOS1, RNF111, TLN2, APH1B, CLPX, IGDCC4, RAB11A, MAP2K1, SNAPC5, MIR4512, SIN3A, ENSG00000285667, LOC105371031, ZNF710, FAM234A, AXIN1, MCRIP2, JMJD8, CLCN7, MRPS34, EME2,
PGP, ABCA3, ABCA17P, ENSG00000215154, LOC652276, PAQR4, HCFC1R1, THOC6, ROGDI, NUBP1, ENSG00000289073, ENSG00000262420, GSPT1, RRN3, ENSG00000260735, GPRC5B, PALB2, DCTN5, PRKCB, ENSG00000260714, LINC02175, KATNIP, GTF3C1, ZNF48, ZNF629,
NETO2, ENSG00000260281, PLLP, KATNB1, SETD6, ENSG00000289004, AC010542.4, B3GNT9, NOL3, ENSG00000280163, PLEKHG4, ATP6V0D1, ATP6V0D1-DT, ENSG00000261884, PSMB10, NFATC3, SLC7A6, DDX19B, CMTR2, LOC102723786, DHODH, ZFHX3-AS1, PKD1L2, ENSG00000289067, COX4I1,
EMC8, AC126696.1, ABR, INPP5K, PITPNA-AS1, MIR212, MIR132, MED11, AC091153.4, GLTPD2, CHRNE, PFN1, ZFP3, ZFP3-DT, ENSG00000267047, DVL2, GABARAP, ENSG00000279641, GPS2, KDM6B, RANGRF, TMEM220, TMEM220-AS1, ENSG00000285220, KSR1,
NLK, AC010761.6, PIPOX, CORO6, AC104564.2, ENSG00000290928, SUZ12, LRRC37B, ENSG00000264300, SRCIN1, RDM1P5, RPL19, FBXL20, AC005288.1, ZPBP2, PSMD3, NT5C3B, CNP, TUBG1, RETREG3, PLCD3, ACBD4, SCRN2, ITGA3, PICART1,
PDK2, RSAD1, SPATA20, SPAG9, AKAP1, TSPOAP1-AS1, SUPT4H1, LINC02875, MAP3K3, CCDC47, DDX42, CDC42EP4, LLGL2, WBP2, TRIM65, AC087289.2, AANAT, UBE2O, SCARNA16, MIR6516, PGS1, CYTH1, C1QTNF1, RNF213, AC139530.1
